Calx-beta
Homo sapiens, Enrichr library Pfam Domains 2019

Set type: genes whose proteins contain a domain or belong to a family
Resource: https://pfam.xfam.org/

Genes (9):
ADGRV1, FRAS1, FREM1, FREM2, FREM3, ITGB4, SLC8A1, SLC8A2, SLC8A3
